Ecto, Embryos
Mus musculus, singleCellBase

Papers: Molecular recording of mammalian embryogenesis
Tissue: Embryos

Markers, PMID 31086336 (5):
Otx2 Pax6 Sox2 Ptn Hes3
